Organism: Homo sapiens
Source: ChEA3 tissue library, brain
Content: genes co-expressed with the factor in samples of this tissue

Co-expressed genes (300):
C18orf63, OR14A16, RP4-657M3.2, CTF2P, GTF2IP6, RP11-170L3.4, RP5-1121H13.1, CIMIP7, RP11-57C19.6, NEFHP1, RP11-814E24.1, DLX4, TACC1P1, LYPLA1P2, SLC25A48, H1-7, THAP12P8, PLCZ1, RP11-342M1.7, SCYL3, DSEL, CH17-38B12.4, DEFT1P2, FOXE3, RP3-416J7.1,
EMP2, ODAM, RP11-136H13.2, CHST12, EML6, DSP, RP13-39P12.2, VGLL1, FREM2, GRIN2D, MTND4P10, ATAD3C, CLDN6, SLC25A24P1, OR7E35P, TBX3, RP11-589M4.4, ESRP1, CDH1, RP11-74D7.1, SACK1B, CORO6, SSX4, SSX4B, MTND1P27,
KLK11, RP11-632K21.3, B4GALT1, IGHD, KCNK3, KRT18, HAPLN1, BNC1, SNX18P5, KANK4, AC018735.1, CHRM2, MTNR1B, OR5AO1P, HSPB7, RAB12, ESR1, CXCL17, MTND3P13, SPINT1, HOXB1, OR6F1, EPCAM, CYGB, RXRG,
PKP2, PERP, KRT8, HAND1, RP11-144H23.2, OR4H12P, TNFSF13B, LIPH, OR4C15, MTRNR2L3, TUBA3GP, CDH3, SERPINF2, BCL2A1, RP11-38O23.4, RP11-241I20.4, FAM170A, CDRT15L2, RBBP8NL, HOXA1, ANO9, ZNF28, AL133244.1, KRTAP21-1, PUDPP1,
NEFMP1, MTCO1P11, CHRNG, RP11-486A14.1, RP11-1H15.1, GRHL2, IGF2, RET, POLR1C, CRYBB3, RHOXF1P3, CLDN7, RP11-810K23.6, KRT19, UCP1, ATG12P2, WNT6, RHOXF1P1, CDC42SE1, TMTC3, SPINT2, SLC2A3, RP11-241F15.5, AP1M2, SCRG1,
SP6, SCN9A, GATA3, OR52D1, GP6, MAVS, GABRP, LYPD6B, PPY2P, GDF6, PLEKHN1, LRRFIP1, ANXA3, BCAM, LIPK, ADAMTSL4, CDC50B, PRSS8, CTB-60B18.23, ITGB6, MTRNR2L4, FYTTD1P1, CTSV, EDDM3A, NBEAL2,
SERTM2, ATP6V1G1P6, DRGX, RPS20P35, HPGD, PRR15, KDF1, BTBD7P1, FLVCR1, ST14, RP11-352E6.2, MFSD6L, CRISP3, VTCN1, AC069513.1, FRMD7, FTH1P15, RP11-767L7.1, ZNG1C, TINAGL1, PPL, AMOT, NPBWR1, AP000647.3, C1orf87,
F11R, CLCN5, PRSS12, IRF2BPL, HAND2, TNFSF8, PAN3, AF228730.13, TPM1, RP11-753E22.3, PPM1N, PIAS2, RP11-49I11.2, DSC2, AC084121.14, FNDC10, OXCT2, AC127383.1, JUP, LANCL3, PLD4, LCP1, TMEM132E, CDX2, MZT1P1,
PDGFD, SEMA3D, H2AZP4, CRYBG2, DSG2, COL17A1, HSPG2, OR5AK2, SPATA4, CPLX3, RHOXF1P2, WDR86, TMEM95, DYSF, ITGA9, RP11-81A1.8, STK26, CFHR4, CRYGN, FAM184B, CGB7, PKP3, GBP1P1, RP11-88E18.1, RAB25,
OR13C9, MTRNR2L6, SNX18P23, REEP1, CGN, TP63, CPZ, OVOL1, KB-1269D1.8, CHSY3, AC005255.6, PLEKHA3, ARHGAP28, PRTG, LRP2, SERPINB9, PRSS54, MYL7, PTPRF, ARHGEF34P, RP5-1136G2.1, HSPA4, KCNA1, UBE2N, RP11-217O12.1,
TNFSF15, SLC27A6, CTA-246H3.11, ENPEP, GRK4, ISYNA1, ELOA2, MAP7D2, GS1-184P14.2, PRSS22, DUSP8P5, CCNB1IP1P1, CPEB1, PIEZO1P2, FGB, LAMA5, TSPAN33, EEF1A1P4, RFKP1, CRABP2, RP11-358L22.2, MDM4, FERMT1, SUSD2, COX7B,
AC009961.2, SMTNL2, EPS8L2, KRTAP19-1, ADGRG6, FBXL21P, OR7E28P, CAPN6, NIFKP9, PRDM16, PAX5, LRATD2, MXRA5, RBMS2P1, APOL5, NLRP7, GPX3, S100A10, HS3ST1, ALPK3, SPINK13, ADAM20, MDK, ANKRD52, OR13C5

Transcription factor: RFX6 (regulatory factor X6)
